# pre-mRNA 5'-splice site binding

Organism: Arabidopsis thaliana
Source: Gene Ontology annotations
Aspect: molecular function
Evidence codes: IBA biological aspect of ancestor; IEA electronic annotation

Binding to a pre-mRNA 5' splice site sequence.

Genes annotated directly (5):
- AT4G03120 (C2H2 and C2HC zinc fingers superfamily protein): enables, IEA
- AT4G07135 (ncRNA): enables, IEA
- PRP39 (Tetratricopeptide repeat (TPR)-like superfamily protein): contributes to, IBA
- PRP39-2 (Tetratricopeptide repeat (TPR)-like superfamily protein): contributes to, IBA
- U6acat (ncRNA): enables, IEA

Identifier: GO:0030627
Synonyms: pre-mRNA 5' splice site binding
Parent terms: is a pre-mRNA binding
